larval chitin-based cuticle development
Drosophila melanogaster, Gene Ontology annotations

Synthesis and deposition of a chitin-based larval cuticle. The insect larval cuticle is a secretion from epidermal cells that is shed at each molt. An example of this is found in Drosophila melanogaster.

Identifier: GO:0008363
Parent terms: is a cuticle development involved in chitin-based cuticle molting cycle; part of instar larval development
Child terms with annotated genes: chitin-based larval cuticle pattern formation (19)
Aspect: biological process
Evidence codes: IBA biological aspect of ancestor; IC inferred by curator; IMP mutant phenotype; NAS non-traceable author statement

Genes annotated directly (19):
- Cht2 (Chitinase 2): involved in, IMP PMID:27832982
- CrebA (Cyclic-AMP response element binding protein A): involved in, IMP PMID:15901661
- Eogt (EGF-domain O-GlcNAc transferase): involved in, IMP PMID:22158438
- jar (jaguar): involved in, IMP PMID:10523504
- knk (knickkopf): involved in, IMP PMID:25737451
- Lcp1 (Larval cuticle protein 1): involved in, IC PMID:6168386
- Lcp2 (Larval cuticle protein 2): involved in, IC PMID:6168386
- Lcp3 (Larval cuticle protein 3): involved in, IC PMID:6168386
- Lcp65Ab1 (Lcp65Ab1): involved in, NAS PMID:9654737
- Lcp65Ag1 (Lcp65Ag1): involved in, NAS PMID:9654737
- Lcp9 (Larval cuticle protein 9): involved in, NAS PMID:9654737
- obst-A (obstructor-A): involved in, IMP PMID:25737451
- Pu (Punch): involved in, IMP PMID:3115849
- Sar1 (Secretion-associated Ras-related 1): involved in, IMP PMID:15901661
- Sec13 (Secretory 13): involved in, IMP PMID:15901661
- Sec23 (Secretory 23): involved in, IMP PMID:15901661
- serp (serpentine): involved in, IMP PMID:25737451; IBA
- SrpRbeta (Signal recognition particle receptor beta): involved in, IMP PMID:15901661
- verm (vermiform): involved in, IMP PMID:25737451; IBA

Shown not to apply (1):
- Tnks (tankyrase): involved in, IMP PMID:27068743

Further genes annotated to more specific terms (14):
- Apc (APC-like)
- Apc2 (Adenomatous polyposis coli 2)
- arm (armadillo)
- Axn (Axin)
- ck (crinkled)
- fz (frizzled)
- fz2 (frizzled 2)
- l(2)gl (lethal (2) giant larvae)
- lgs (legless)
- pan (pangolin)
- pygo (pygopus)
- sgg (shaggy)
- SoxN (SoxNeuro)
- wg (wingless)
